# glycine dehydrogenase (decarboxylating) activity

Organism: Dictyostelium discoideum
Source: Gene Ontology annotations
Aspect: molecular function
Evidence codes: IBA biological aspect of ancestor; IEA electronic annotation

Catalysis of the reaction: N(6)-[(R)-lipoyl]-L-lysyl-[glycine-cleavage complex H protein] + glycine + H+ = N(6)-[(R)-S(8)-aminomethyldihydrolipoyl]-L-lysyl-[glycine-cleavage complex H protein] + CO2.

Genes annotated directly (1):
- gcvP (glycine cleavage system P-protein): enables, IEA; IBA

Identifier: GO:0004375
Parent terms: is a oxidoreductase activity, acting on the CH-NH2 group of donors, disulfide as acceptor
